Structure: H2L.pppa
Species: Caenorhabditis elegans
Database: Alliance of Genome Resources curated wild-type expression
Description: Anterior daughter cell of H2L.ppp, fuses into postembryonic large hypodermal syncytium hyp7.
Identifier: WBbt:0004636
Parent terms: is a hyp7 precursor cell

Genes expressed here (1):
- lon-3 (Cuticle collagen lon-3): (Nematoda Life Stage, in situ reporter) PMID:12019225
